Organism: Homo sapiens
Source: Enrichr library DisGeNET
Set type: genes associated with a disease
Resource: https://www.disgenet.org

Genes (65):
ADAMTS10, ARHGAP31, ARSD, B3GALT6, B3GLCT, B4GALT7, BAZ1B, BCOR, BRAF, CCDC22, CHD7, CHST3, CLIP2, CYP24A1, ELN, EPHA2, FBN1, FKTN, G6PC3, GALNT1, GATA4, GATA6, GDF1, GPC3, GPC4,
GTF2I, GTF2IRD1, HRAS, IGFBP7, JAG1, KANSL1, KRAS, LIMK1, LTBP2, LZTR1, MAP2K1, MAP2K2, MAP3K7, MGP, MLXIPL, NEK9, NF1, NOTCH1, NOTCH2, NRXN1, PPP1CB, PTPN11, RAB23, RAF1, RFC2,
RIT1, RPL27, SEMA3E, SHOC2, SMC3, SOS1, SOS2, STAT3, STRA6, TBL2, WASHC5, WNT4, ZEB2, ZIC3, ZNF526

Set: Pulmonary Stenosis
